chemical compound accumulation: decreased (pyruvate)
Saccharomyces cerevisiae S288C, Saccharomyces Genome Database phenotype annotations

Parent terms: is a chemical compound accumulation: decreased

Genes whose perturbation gives this phenotype (10):
- CDC48 (AAA family ATPase CDC48): conditional, classical genetics, decrease in pyruvate relative to wt PMID:36761826
- FYV10 (glucose-induced degradation complex subunit FYV10): null, homozygous diploid, decreased levels of pyruvate relative to wt PMID:32248437
- VID28 (glucose-induced degradation complex subunit VID28): null, homozygous diploid, decreased levels of pyruvate relative to wt PMID:32248437
- VID30 (glucose-induced degradation complex subunit VID30): null, homozygous diploid, decreased levels of pyruvate relative to wt PMID:32248437
- VID24 (glucose-induced degradation complex subunit VID24): null, homozygous diploid, decreased levels of pyruvate relative to wt PMID:32248437
- GID8 (glucose-induced degradation complex subunit GID8): null, homozygous diploid, decreased levels of pyruvate relative to wt PMID:32248437
- LEU2 (3-isopropylmalate dehydrogenase): null, classical genetics PMID:33502852
- ILV2 (acetolactate synthase catalytic subunit): overexpression, homozygous diploid, 7-fold reduction in intracellular levels of pyruvate PMID:26990811
- RMD5 (ubiquitin-protein ligase RMD5): null, homozygous diploid, decreased levels of pyruvate relative to wt PMID:32248437
- UBC8 (E2 ubiquitin-conjugating protein UBC8): null, homozygous diploid, decreased levels of pyruvate relative to wt PMID:32248437
